Curated Gene Ontology annotations of one organism
Evidence codes: ISS sequence or structural similarity

mitochondrial inner membrane (cellular component, GO:0005743)
- MT-CYB (Cytochrome b): located in, ISS

Organism: Myoprocta pratti
